positive regulation of alpha-beta T cell differentiation
Rattus norvegicus, Gene Ontology annotations

Any process that activates or increases the frequency, rate or extent of alpha-beta T cell differentiation.

Identifier: GO:0046638
Synonyms: positive regulation of alpha-beta T lymphocyte differentiation; positive regulation of alpha-beta T-cell differentiation; positive regulation of alpha-beta T-lymphocyte differentiation; up regulation of alpha-beta T cell differentiation; up-regulation of alpha-beta T cell differentiation; upregulation of alpha-beta T cell differentiation
Parent terms: is a positive regulation of T cell differentiation; is a positive regulation of alpha-beta T cell activation; is a regulation of alpha-beta T cell differentiation
Regulates: positively regulates alpha-beta T cell differentiation
Child terms with annotated genes: positive regulation of CD4-positive, alpha-beta T cell differentiation (35); positive regulation of CD8-positive, alpha-beta T cell differentiation (5); positive regulation of NK T cell differentiation (6)
Aspect: biological process
Evidence codes: IEA electronic annotation; ISO sequence orthology; ISS sequence or structural similarity

Genes annotated directly (5):
- Gli3 (GLI family zinc finger 3): involved in, IEA; ISO
- Ihh (Indian hedgehog signaling molecule): involved in, IEA; ISO
- Nkap (NFKB activating protein): involved in, ISS; ISO
- Rhoa (ras homolog family member A): involved in, ISO
- Shh (sonic hedgehog signaling molecule): involved in, ISS; ISO

Genes annotated directly: acts upstream of or within, ISO (4):
- Pnp (purine nucleoside phosphorylase)
- Syk (spleen associated tyrosine kinase)
- Ada (adenosine deaminase)
- Zap70 (zeta chain of T cell receptor associated protein kinase 70)

Further genes annotated to more specific terms (44):
- Foxp3 (forkhead box P3)
- Il2rg (interleukin 2 receptor subunit gamma)
- Cbfb (core-binding factor subunit beta)
- Ep300 (EP300 lysine acetyltransferase)
- Hlx (H2.0-like homeobox)
- Brd4 (bromodomain containing 4)
- Il6 (interleukin 6)
- Nfkbiz (NFKB inhibitor zeta)
- Brd2 (bromodomain containing 2)
- Lilrb4 (leukocyte immunoglobulin like receptor B4)
- Il23a (interleukin 23 subunit alpha)
- Shb (SH2 domain containing adaptor protein B)
- Ripk2 (receptor-interacting serine-threonine kinase 2)
- Ap3b1 (adaptor related protein complex 3 subunit beta 1)
- Ikzf1 (IKAROS family zinc finger 1)
- Zbtb7b (zinc finger and BTB domain containing 7B)
- RT1-Db1 (RT1 class II, locus Db1)
- Sash3 (SAM and SH3 domain containing 3)
- Rara (retinoic acid receptor, alpha)
- Nlrp3 (NLR family, pyrin domain containing 3)
- RT1-Da (RT1 class II, locus Da)
- Tnfsf4 (TNF superfamily member 4)
- Cd1d1 (CD1d1 molecule)
- Nckap1l (NCK associated protein 1 like)
- Anxa1 (annexin A1)
- Ccl19 (C-C motif chemokine ligand 19)
- Runx3 (RUNX family transcription factor 3)
- Socs1 (suppressor of cytokine signaling 1)
- Malt1 (MALT1 paracaspase)
- Socs5 (suppressor of cytokine signaling 5)
- Runx1 (RUNX family transcription factor 1)
- Gpr65 (G-protein coupled receptor 65)
- Il18 (interleukin 18)
- Klhl25 (kelch-like family member 25)
- Ap3d1 (adaptor related protein complex 3 subunit delta 1)
- Gimap5 (GTPase, IMAP family member 5)
- Opa1 (OPA1, mitochondrial dynamin like GTPase)
- Zbtb16 (zinc finger and BTB domain containing 16)
- Mir326 (microRNA 326)
- Tgfbr2 (transforming growth factor, beta receptor 2)
- Il4r (interleukin 4 receptor)
- Prkcz (protein kinase C, zeta)
- Nfkbid (NFKB inhibitor delta)
- Cd83 (CD83 molecule)
